GO term: N-terminal peptidyl-glycine methylation
Species: Homo sapiens
Database: Gene Ontology annotations
Description: The methylation of the N-terminal glycine of proteins to form the derivative N-methylglycine.
Identifier: GO:0018013
Parent terms: is a N-terminal protein amino acid methylation; is a peptidyl-glycine modification
Aspect: biological process
Evidence codes: IDA direct assay

Genes annotated directly (1):
- NTMT1 (N-terminal Xaa-Pro-Lys N-methyltransferase 1): involved in, IDA PMID:26543159
